thyroid-stimulating hormone signaling pathway
Rattus norvegicus, Gene Ontology annotations

A G protein-coupled receptor signaling pathway initiated by thyroid-stimulating hormone (thyrotropin) binding to its receptor on the surface of a target cell, and ending with the regulation of a downstream cellular process, e.g. transcription.

Identifier: GO:0038194
Synonyms: thyrotropin signaling pathway; TSH signaling pathway
Parent terms: is a G protein-coupled receptor signaling pathway
Aspect: biological process
Evidence codes: ISO sequence orthology; ISS sequence or structural similarity

Genes annotated directly (1):
- Tshr (thyroid stimulating hormone receptor): involved in, ISS; ISO
